OAG
Homo sapiens, Probes & Drugs

Targets (4):
- TRPC2 (transient receptor potential cation channel subfamily C member 2 (pseudogene)): agonist
- TRPC6 (transient receptor potential cation channel subfamily C member 6): agonist
- TRPC7 (transient receptor potential cation channel subfamily C member 7): agonist
- TRPC3 (transient receptor potential cation channel subfamily C member 3): agonist
